Organism: Gallus gallus
Source: miEAA, miRBase Cluster precursor

microRNAs (2):
- gga-mir-2130
- gga-mir-7477

microRNA set: chr33 874767 903985
